GO term: proton-transporting ATP synthase complex assembly
Species: Caenorhabditis elegans
Database: Gene Ontology annotations
Description: The aggregation, arrangement and bonding together of a proton-transporting ATP synthase (also known as F-type ATPase), a two-sector ATPase found in the inner membrane of mitochondria and chloroplasts, and in bacterial plasma membranes.
Identifier: GO:0043461
Synonyms: F-type ATPase complex assembly
Parent terms: is a proton-transporting two-sector ATPase complex assembly
Child terms with annotated genes: mitochondrial proton-transporting ATP synthase complex assembly (3)
Aspect: biological process
Evidence codes: IEA electronic annotation

Genes annotated directly (1):
- Y116A8C.27 (ATP synthase mitochondrial F1 complex assembly factor 2;DUF3800 domain-containing protein): involved in, IEA

Further genes annotated to more specific terms (2):
C29E4.12, F32D8.5
